Organism: Xenopus tropicalis
Source: Alliance of Genome Resources disease annotations
Evidence codes: IEA electronic annotation

Associated genes (2):
- uqcrc1 (ubiquinol-cytochrome c reductase core protein 1): implicated via orthology, IEA based on MAS1 (Sce)
- pmpcb (peptidase (mitochondrial processing) beta): implicated via orthology, IEA based on MAS1 (Sce), PMPCB (Hsa)

Disease: multiple mitochondrial dysfunctions syndrome 6
A multiple mitochondrial dysfunctions syndrome that is characterized by hypotonia, inability to walk, poor speech, intellectual disability, and motor abnormalities, such as ataxia, dystonia, and spasticity with onset in early childhood and has material basis in autosomal recessive homozygous or compound heterozygous mutation in the PMPCB gene on chromosome 7q22.
Identifier: DOID:0070332
Synonyms: MMDS6; PMPCB-related condition; PMPCB-related mitochondrial disorder
Parent terms: is a autosomal recessive disease; is a multiple mitochondrial dysfunctions syndrome
